# nuclear envelope organization

Organism: Canis lupus familiaris
Source: Gene Ontology annotations
Aspect: biological process
Evidence codes: IBA biological aspect of ancestor; IEA electronic annotation; ISS sequence or structural similarity

A process that is carried out at the cellular level which results in the assembly, arrangement of constituent parts, or disassembly of the nuclear envelope.

Genes annotated directly (4):
- LMNA (lamin A/C): involved in, IBA; IEA
- LMNB2 (lamin B2): involved in, IBA; IEA
- LMNB1 (lamin B1): involved in, IBA; IEA
- DES (desmin): involved in, IEA; ISS

Genes annotated directly: involved in, IEA (7):
CTDNEP1, DMPK, LEMD2, LEMD3, REEP3, TMEM170A, ZMPSTE24

Further genes annotated to more specific terms (22):
ANKLE2, BANF1, CDK1, CHMP1A, CHMP2A, CHMP2B, CHMP3, CHMP4A, CHMP4B, CHMP4C, CHMP5, CHMP7, DCTN1, LOC119865231, NEMP1, NSFL1C, SPAST, TMEM43, TOR1A, TOR1AIP1, TOR1B, UBXN2B

Identifier: GO:0006998
Synonyms: nuclear envelope organisation
Parent terms: is a membrane organization; part of nucleus organization; part of endomembrane system organization
Child terms with annotated genes: nuclear membrane organization (25)
